N6-Cyclohexyladenosine
Homo sapiens, Probes & Drugs

Targets (6):
- ADORA3 (adenosine A3 receptor): biochemical pActivity 8.71
- ADORA1 (adenosine A1 receptor): agonist; biochemical pActivity 8.88
- PMP22 (peripheral myelin protein 22): biochemical pActivity 4.12
- SMN1 (survival of motor neuron 1, telomeric): biochemical pActivity 5.45
- ADORA2B (adenosine A2b receptor): biochemical pActivity 8.71
- ADORA2A (adenosine A2a receptor): biochemical pActivity 8.71
